Organism: Homo sapiens
Source: HGNC gene groups

Members (3):
- KDELR1
- KDELR2
- KDELR3

Gene group: KDEL endoplasmic reticulum protein retention receptors (KDELR)
References: PMID:30428351.
Identifier: HGNC group 1894
